autosomal recessive nonsyndromic deafness 98
Xenopus tropicalis, Alliance of Genome Resources disease annotations

An autosomal recessive nonsyndromic deafness that has material basis in mutation in the TSPEAR gene on chromosome 21q22.

Identifier: DOID:0110540
Synonyms: autosomal recessive deafness 98; autosomal recessive nonsyndromic hearing loss 98; DFNB98
Parent terms: is a autosomal recessive nonsyndromic deafness
Evidence codes: IEA electronic annotation

Associated genes (1):
- tspear (thrombospondin-type laminin G domain and EAR repeats): implicated via orthology, IEA based on TSPEAR (Hsa)
